GO term: spermidine biosynthetic process
Species: Gallus gallus
Database: Gene Ontology annotations
Description: The chemical reactions and pathways resulting in the formation of spermidine, N-(3-aminopropyl)-1,4-diaminobutane.
Identifier: GO:0008295
Synonyms: spermidine anabolism; spermidine biosynthesis; spermidine formation; spermidine synthesis
Parent terms: is a polyamine biosynthetic process; is a spermidine metabolic process
Aspect: biological process
Evidence codes: IBA biological aspect of ancestor; IEA electronic annotation

Genes annotated directly (3):
- AMD1 (adenosylmethionine decarboxylase 1): involved in, IEA
- ODC (ornithine decarboxylase): involved in, IEA
- SRM (spermidine synthase): involved in, IBA; IEA
